# DG(16:0/0:0/20:2n6)

Organism: Homo sapiens
Source: Harmonizome dataset HMDB Metabolites of Enzymes
Set type: metabolite
Association: protein-metabolite associations by manual literature curation
Measurement: association by literature curation

Genes (108):
AGK, AKAP13, ARAF, ARHGAP29, ARHGAP45, ARHGEF2, ARHGEF28, AWAT1, AWAT2, BRAF, CDC42BPA, CDC42BPB, CDC42BPG, CDIPT, CDS1, CDS2, CEL, CHPT1, CIT, DAGLA, DAGLB, DEF8, DGAT1, DGAT2, DGAT2L6,
DGKA, DGKB, DGKD, DGKE, DGKG, DGKH, DGKI, DGKK, DGKQ, GAL3ST1, GMIP, KSR1, KSR2, LIPC, LIPE, LIPF, LIPG, LPL, MOGAT1, MOGAT2, MOGAT3, MYO9B, PCYT1A, PGS1, PITPNM1,
PLCB1, PLCB2, PLCB3, PLCB4, PLCD1, PLCD3, PLCD4, PLCE1, PLCG1, PLCG2, PLCH1, PLCH2, PLCZ1, PLEKHM1, PLEKHM3, PLPP1, PLPP2, PLPP3, PNLIP, PNLIPRP1, PNLIPRP2, PNLIPRP3, PNPLA2, PNPLA3, PNPLA4,
PRKCA, PRKCB, PRKCD, PRKCE, PRKCG, PRKCH, PRKCI, PRKCQ, PRKCZ, PRKD1, PRKD2, PRKD3, RAF1, RAPGEF2, RASGRP1, RASGRP2, RASGRP4, RASSF1, ROCK1, ROCK2, SGMS1, SGMS2, SLC27A1, STAC3, TNS2,
TRPC3, TRPC6, TRPC7, UNC13A, UNC13B, UNC13C, VAV2, VAV3

Link: http://www.hmdb.ca/metabolites/HMDB56024
